Organism: Homo sapiens
Source: ChEA3 tissue library, osteoblast
Content: genes co-expressed with the factor in samples of this tissue

Co-expressed genes (300):
OXNAD1, UBE3D, ALKBH3, FARS2, JMJD4, SRFBP1, EIF2A, GCAT, CHCHD3, POLR3C, H2BC17, ZNF788P, HMOX2, TP53RK, LSR, CASP6, TIMM10B, TRMO, ZPR1, MRPS30, GALK2, ZNF826P, DCLRE1C, PPIAP22, DPH6,
H2BC14, H1-3, H4C1, AIMP2, TTI2, LURAP1, GLYCTK, MRPS16, STPG4, H1-1, RP11-709A23.2, ZNF876P, RNASEH2B, RPS2P32, PCYT2, HSPBAP1, MVK, GLRX5, PINX1, LCORL, MRPL30, RP4-597J3.1, HSPA14, MTIF2, HSD17B7,
DDX49, RITA1, SAMD13, RP11-106D4.3, NPM3, PECR, NTAQ1, ZNF492, THG1L, SLC25A33, IPO5P1, PAK1IP1, GDI2, SMIM12, MRRF, CCDC138, EMG1, SLC2A3P4, NECAB1, AP5S1, INO80C, CTD-2540L5.9, RWDD2B, FBXW9, C16orf54,
PSMG3, RP3-461F17.3, EIF3I, CH17-13I23.3, TMEM101, TMEM183A, SPCS1, TMEM38B, ZRANB3, RNASEH1, APOM, NPM1P11, IFT22, BRIX1, WDR70, PLRG1, MMAB, ZNF85, BCORP1, H2AC16, CLPS, RAD51B, RPP40, CLDN10, CCDC134,
TOMM22, RARS1, YARS2, ZNF93, CNRIP1, UIMC1, CATSPERD, H3C13, SLF1, PRELID3B, QRSL1, H3-7, HAUS4, SFMBT1, DNAAF2, ZNRD2, H3C8, HOGA1, NANP, PPP1R26P1, PCDHGA8, RP11-106E7.1, NSUN4, WARS2, H3C1,
MGMT, CTD-2651B20.5, ERI3, RP3-472M2.2, H2AC8, GTPBP10, COA1, ZNF586, GJA9, RIBC2, SCO2, SNAP47, NUDT8, CHCHD4, H4C11, ZNF669, ZNF66, H2BC11, RPS28P7, RAB9A, GDAP1L1, H3C2, ABRACL, RRP36, SGF29,
NUDT6, PLEKHJ1, EAF2, SDHAF1, NUP35, CCNB2P1, ELP4, EIF2B3, CCNH, CTC-422A18.1, H3C11, TIMM29, ELF5, RP11-705C15.2, GIMAP2, LBX2, MAPK8IP1, CHAC2, MRPL9, STN1, MVD, WDR25, H3C3, AC008914.1, AGAP2,
RP11-174O3.3, STK32C, TRMT10C, MAIP1, ACAT1, DHRS4L1, CTD-2026D20.3, RAD17P2, ELP3, DEPDC7, PHF14, FANCB, ANAPC10, CGAS, ERCC8, MLF1, RP1-223H12.5, NGDN, NSL1, ZNF410, NDUFAF5, COMMD10, RP11-65N13.6, APOO, PIGFP2,
CTSV, ZNF625, ZNF695, FAM204A, RP11-123C21.3, LYSMD2, H3C7, ZNF98, GPR85, ORC5, ZSCAN2, GPR19, INTS4, ZNF394, ATP5MC1P4, RP1-296G17.3, NPAP1P2, CLPB, HSF2, ZNF250, EIF3K, VMA12, CISD1, FCGR2A, TYRO3P,
PANK1, PET117, MAK16, CDKAL1, AC010150.1, BOLA2, NMRAL1, AP004289.1, EIF1AD, TMSB15A, MRPL35, RP11-697N18.1, MRPL3, RPL22L1, DPY19L2P3, POTEG, MRPL15, IGHVII-28-2, H2BC8, RAD51D, SMPD2, TST, CNTLN, TIPIN, PUSL1,
NDUFA9, GATC, ZNF43, SLC25A11, ARPIN-AP3S2, NUP37, RPS15AP6, MRPS18A, MTAP, LRRC75A, WDR46, TMEM223, SLC25A26, SRP54-AS1, CCL3, GTF3A, RINL, GSTZ1, H2AC11, RPP30, MED18, SMUG1, RP11-632C17__A.1, MRPL1, PPCDC,
RRP9, ERVMER34-1, PSMB1, SNRPB2, COQ3, RP11-8L18.2, THAP7, HIKESHI, TXNDC9, STKLD1, CYC1, OAZ3, POLR1E, FAM187A, C8orf88, HNMT, TADA2A, NSMCE2, HMBS, TEX30, LRRC74BNL, RP11-162A23.5, PRPS2, GC, VSTM1

Transcription factor: GSC (goosecoid homeobox)
